# pheromone sensitivity: decreased (WHWLQLKPGQPMY)

Organism: Saccharomyces cerevisiae S288C
Source: Saccharomyces Genome Database phenotype annotations

Genes whose perturbation gives this phenotype (1):
- BCK2 (Bck2p): overexpression, classical genetics PMID:10545447

Parent terms: is a pheromone sensitivity: decreased
